protein targeting to membrane
Homo sapiens, Harmonizome dataset GO Biological Process Annotations 2025

The process of directing proteins towards a membrane, usually using signals contained within the protein. (Gene Ontology, GO_0006612)

Link: http://amigo.geneontology.org/amigo/term/GO:0006612
Set type: biological process
Association: gene-biological process associations from curated gene annotations
Measurement: association by literature curation

Genes (66):
AQP11, ARL6, ARL6IP1, ATG3, BAG6, CHMP4B, GET4, GOLGA7, GOLGA7B, ICMT, MICALL1, MPZ, MYO1E, NACA, NACA2, NACAD, NCF1, PARD3, PIKFYVE, PRKCI, RAB3IP, RABGEF1, RTP1, RTP2, RTP3,
RTP4, RTP5, SDCBP, SEC61A1, SEC62, SEC63, SGTA, SGTB, SIL1, SRP14, SRP19, SRPRA, SSR1, SSR2, TAOK2, TRAM1, UBL4A, VPS37A, VPS37B, VPS37C, VPS37D, YIF1B, ZDHHC1, ZDHHC11, ZDHHC11B,
ZDHHC12, ZDHHC14, ZDHHC15, ZDHHC18, ZDHHC19, ZDHHC2, ZDHHC20, ZDHHC21, ZDHHC22, ZDHHC23, ZDHHC24, ZDHHC3, ZDHHC4, ZDHHC6, ZDHHC7, ZDHHC9
